GO term: D-arabinitol 2-dehydrogenase activity
Species: Xenopus laevis
Database: Gene Ontology annotations
Description: Catalysis of the reaction: D-arabinitol + NAD+ = D-ribulose + H+ + NADH.
Identifier: GO:0047038
Parent terms: is a oxidoreductase activity, acting on the CH-OH group of donors, NAD or NADP as acceptor
Aspect: molecular function
Evidence codes: IEA electronic annotation

Genes annotated directly (1):
- MGC147226.S (uncharacterized protein MGC147226 S homeolog): enables, IEA
